Set: LMSU
Species: Homo sapiens
Database: Harmonizome dataset CCLE Cell Line Gene CNV Profiles
Description: A immortal human stomach-derived cell line cell that has the characteristics: Human cell line derived from lymph node metastasis of gastric cancer. (Cell Line Ontology, CLO_0050800)
Set type: cell line
Association: gene-cell line associations by copy number variation of gene across cell lines
Measurement: copy number variation by microarray

High copy number (1831):
ART1, SYT8, DDI1, MRGPRG, KRTAP5-AS1, LOC100506082, KCNQ1DN, CTSD, MIR210, B4GALNT4, LOC143666, OR51S1, CFAP47, PTDSS2, IFITM5, RIC8A, CIMAP1A, MIR4693, OR7E12P, SIGIRR, KCNQ1OT1, MIR210HG, NUP98, PHLDA2, H19,
MRGPRE, MIR548AQ, HTR2C, TSPAN32, NAP1L4, OR51F1, OR51F2, MMP8, MMP3, MMP1, TRPM5, CD81, PDGFD, MRGPRG-AS1, SLC67A1-AS, IFITM10, MMP10, MMP12, MMP13, HRAS, NLRP6, ASCL2, PGGHG, FAM99A, FAM99B,
KRTAP5-4, KRTAP5-5, KRTAP5-1, KRTAP5-2, KRTAP5-3, CHRNA10, MRPL23, RASSF7, MMP27, MMP26, OR51T1, OR52J3, MIR675, CDKN1C, MRPL23-AS1, OR51L1, OR51D1, SIRT3, DCUN1D5, MUC5B, LRRC56, OSBPL5, TOLLIP-DT, TNNT3, PKP3,
TNNI2, MUC2, MUC6, OR51A7, OR51G2, OR51G1, IFITM3, IFITM1, RNH1, MAGEB16, WTAPP1, PHRF1, CARS1, SLC67A1, IFITM2, TOLLIP, TSSC4, TSSC2, IRF7, BRSK2, SNORA54, C11orf21, OR52E2, LMNTD2, ANO9,
OR52R1, DUSP8, OR51E1, OR51E2, ZNF195, KCNQ1, YPEL2, BET1L, DYNC2H1, ANGPTL5, CEP126, MIR4298, MMP20, YAP1, LSP1, MMP7, TMEM123, BIRC2, BIRC3, PLSCR2, PLSCR5, PLSCR4, CFAP300, PLOD2, PLSCR1,
OR5T3, TAFA5, ZIC4, ZIC1, OR52I2, OR52I1, TRIM68, OR52K1, OR52K2, OR52M1, CEND1, PIDD1, SLC25A22, CD151, RPLP2, POLR2L, CRACR2B, SNORA52, PNPLA2, TSPAN4, SCT, DRD4, CDHR5, TMEM80, EPS8L2,
LOC171391, CHID1, GATD1, AP2A2, DEAF1, TALDO1, MIR514A3, MIR514A2, DTWD1, FGF7, FAM227B, ATP8B4, KRTAP5-6, MIR4686, TH, IGF2, INS-IGF2, MIR483, INS, IGF2-AS, IL13RA2, OR51B6, OR51B2, OR51M1, OR52A1,
OR52A5, OR51B4, OR51Q1, OR51I1, HBBP1, HBD, HBE1, OR51V1, HBB, OR56A4, OR52L1, RHOG, PGAP2, MIR4687, ART5, E2F5, RBIS, PLEKHJ1, SF3A2, MIR1227, AMH, MIR4321, OAZ1, JSRP1, PEAK3,
DHX40, STARD10, MIR4692, ATG16L2, ARAP1, FCHSD2, RRM1, STIM1, CPB1, CPA3, AGTR1, HLTF, HLTF-AS1, GYG1, HPS3, CP, LSM7, LINGO3, PDGFRA, GADD45B, PSMD13, OR5T2, LMNB2, TIMM13, SPPL2B,
TMPRSS9, OR4A16, OR4A15, OR4C15, OR4C16, OR5L2, OR5D18, OR5D13, OR5D14, OR5L1, LNX1-AS1, OR52E6, OR52N2, SLC2A3, SLC2A14, MIR4729, OR51I2, HBG2, RBMXL3, LUZP4, MARCHF10, MRC2, OR56A3, OR56A5, LRCH2,
LNX1-AS2, LNX1, HBG1, CA13, LOC642846, OR5P3, OR5E1P, LOC283299, DDX12P, PZP, PZP2P, LINC00987, ANGPT1, CA3, CA2, PSKH2, TRIM21, CLTC, PTRH2, DOT1L, CA1, BTBD2, LINC00612, A2M-AS1, A2M,
RIMKLB, KLRG1, PHC1, M6PR, OXR1, TRPC2, C11orf40, GNG7, TRIM51HP, OR5J2, TRIM48, LOC440028, SBF2-AS1, SWAP70, OVCH2, CYB5R2, OR51B5, ATP6V0D2, SLC7A13, LOC374443, KLRB1, TRIM17, H3-4, TRIM11, OR52B4,
CSNK1G2, LOC100132831, LOC644145, MYT1L, A2ML1, AICDA, MFAP5, CLEC4E, CLEC4D, IZUMO4, AP3D1, ZC3H8, ZC3H6, RGPD8, MOB3A, MERTK, TMEM87B, ANAPC1, FBLN7, PPFIBP2, MKNK2, ADAMTS6, MIR548F5, OR5D16, DPY19L2,
CLECL1, CLEC2D, CLEC1A, CLEC9A, CLEC7A, CLEC2A, CLEC2B, CLEC12B, CLEC12A, KLRF2, KLRF1, CD69, CLEC1B, RPL21P44, CHIC2, GSX2, NYX, GPR82, GPR34, LINC01281, MIR3920, TRPC6, DENND6B, RPS26P11, HDAC10,
MAPK11, MAPK12, PLXNB2, ACCS, EXT2, HTATIP2, NALF2, ARHGAP42, DDX3X, USP9X, SYT9, OLFML1, SLC20A1, FLJ42351, CHCHD5, POLR1B, TTL, OR52E8, MAMLD1, MIR2114, EOLA2-DT, NTF3, DPP10, MAGEE2, MAGEE1,
TTC3P1, PTCHD1, OR8J3, OR8H3, OR8K5, OR52E4, OR5AS1, OR5F1, OR7E5P, OR10AG1, OR5I1, TRIM51, OR5W2, OR8H2, OR8I2, MIR18B, MIR92A2, MIR106A, MIR363, MIR20B, MIR19B2, CCDC160, HPRT1, PHF6, MIR450A1,
MIR450A2, MIR424, MIR503, MIR450B, MIR542, MIR503HG, PLAC1, LINC00629, NAP1L6P, PABPC1L2B, PABPC1L2A, C6, CASK, MID1IP1, OR5P2, PRMT3, FLJ44635, PIN4, ERCC6L, RPS4X, RTL5, PJA1, MIR4714, OBSCN, PGR,
MIR1253, TUBGCP6, CNTN5, TENM2, ASB1, IFT54, MGC16025, MIR4535, EOLA2, MIR4441, LYSMD4, DNM1P46, MTM1, MAGEA11, KCNA1, KCNA5, CNTROB, ABCB7, PBDC1, MIR548AJ2, ALOX12B, MIR4314, ATRX, FGF16, SCARNA23,
HES7, ALOX15B, VAMP2, PER1, GUCY2D, TRAPPC1, ALOXE3, SBF2, TMEM107, MOB2, BORCS6, MIR4521, REXO1L1P, TWIST2, FLJ43879, NAP1L2, CDX4, NDUFA10, ZNF449, LOC150935, COBL, MIR4786, OR6B2, OR6B3, PRR21,
COPS9, OTOS, OR1G1, IL1A, IL1B, IL36RN, IL36A, IL36B, IL38, IL37, IL36G, CITED1, PHKA1, LOC100499194, LRRC28, TTC23, SYNM, LINC01191, MEF2A, GCNA, OGT, CXCR3, INGX, GDPD2, DLG3,
NHSL2, ARR3, KIF4A, PDZD11, RAB41, P2RY4, AWAT1, OR1A2, PGPEP1L, FAM169BP, OR1D5, SELENOO, EFCAB3, GDPD1, SPON1, MIR3667HG, SPMIP2, CLUH, PAFAH1B1, FNIP2, MIR3688-1, MIR3688-2, RAPGEF2, MPC1L, MED14,
ATP6AP2, CXorf38, BCOR, MNT, SNORD91B, SNORD91A, TSR1, SRR, SGSM2, ANO2, MTERF4, PPP1R7, CD163, DPPA3, APOBEC1, GDF3, CD163L1, CDH18, LOC200772, MIR221, MIR222, LINC01107, STK25, LOC643387, HES6,
PER2, LOC151174, KCNAB3, SCARNA21, CHD3, LOC284023, METTL16, MAGEA8, SNED1, TMEM88, KDM6B, NAA38, CYB5D1, PCYT1B, KCNA6, GALNT8, HMGB3, CD99L2, MTMR1, TMEM185A, IDS, EOLA1-DT, PDK3, RTL9, SUPT20HL1,
MIR384, CRIPTO3, RIBC1, HSD17B10, SMC1A, VMP1, DCAF8L1, MAP2K4P1, POLA1, ARX, OR4A5, MIR4440, LRRC4C, MIR2467, AMELX, PP14571, MIR149, GPC1, RNPEPL1, CAPN10, DUSP28, GPR35, ANKMY1, CKAP2L, HDAC8,
LOC339166, OR1D2, AQP12B, LOC100132741, LINC00891, TAF1, NONO, FOXO4, SNX12, ITGB1BP2, IL2RG, GJB1, CXorf65, ZMYM3, NLGN3, MED12, TEX11, GASK1B, MIR676, AWAT2, OTUD6A, DERL2, C1QBP, OR1E2, OR1A1,
OR3A1, OR3A2, SNORD10, SNORA67, SNORA48, EIF4A1, SENP3-EIF4A1, SENP3, OR1E1, OR3A3, ASPA, SPATA22, TNFSF13, MPDU1, CD68, SOX15, HSD17B12, OR3A4P, FAM138B, IGF1R, PANX2, TRABD, WSCD1, METTL2A, LOC340017,
ATP1B2, INSC, AQP12A, LINC01310, C4orf46, ETFDH, TMEM144, PPID, ACAP2, MAB21L2, GALK2, ANO7, SEPTIN2, CNGB3, PASK, POU4F2, HDLBP, AGXT, MAB21L4, RPL29P2, GABRQ, MAGEA6, CSAG1, MAGEA12, MAGEA3,
MIR105-2, MIR105-1, MIR767, MAGEA5P, MIR4330, FARP2, EOLA1, ZFX-AS1, EIF2S3, AMMECR1, SUPT20HL2, CHRDL1, ZDHHC15, NEXMIF, DCAF8L2, MAGEB10, WRAP53, OR51A4, CHM, TSIX, TLK2, ACTR3, RALYL, HDAC4, STARD7-AS1,
HTRA1, HASPIN, MIR4782, SLC35F5, ITGAE, PSD4, TNFSF12, TNFSF12-TNFSF13, SLC35G6, POLR2A, NLGN2, CHRNB1, ZBTB4, SPEM2, SPEM1, TMEM102, FGF11, MIS12, LOC728392, SPATA41, LSM6, LINC01095, ZNF827, SLC10A7, RPAIN,
DGAT2L6, EFNB1, SLC52A1, NUP88, OR1D4, ZNF232, SAT2, FAM120C, PLSCR3, MMAA, C4orf51, FXR2, TRPV3, FOXD4L1, ZFP3, LOC100506122, TMEM256-PLSCR3, TNK1, TMEM256, SHBG, WASH2P, DDX11L2, RTN4RL1, NLRP1, ZNF594,
USP6, SLC2A4, GPS2, EIF5A, NEURL4, ACAP1, YBX2, LINC00294, CSTF3, TCP11L1, ALOX15P1, C17orf100, MIR4520-1, MIR4520-2, SCIMP, LOC100130950, SLC13A5, TXNDC17, WHAMMP3, MED31, CHST1, ADAMTS17, SP140L, PCDH10, GRIA2,
FGG, FGA, FGB, FBXO39, XAF1, LRAT, RBM46, NEK1, DCHS2, SACK1A-AS1, CACTIN, ZHX2, FZR1, CACTIN-AS1, TBXA2R, DOHH, GIPC3, MFSD12, TEKTIP1, HMG20B, PIP5K1C, TJP3, SMIM24, KIAA0753, ZFR2,
APBA3, MATK, MRPL54, RAX2, MIRLET7F2, MIR98, HUWE1, TTC29, MIR548T, OLR1, GABARAPL1, SLC22A6, NSDHL, CETN2, LOC100533997, MAGEA10, GABRE, MAGEA4, MIR452, CNGA2, FATE1, PRRG3, GPR50, VMA21, PRDX4,
ZFX, AFF2, RGS9, AADAT, EFNB3, MIR637, DAPK3, SNORD37, EEF2, CIAO1, TMEM127, CHIC1, NMRK2, ATCAY, GPAT2, ASTL, STARD7, DUSP2, ADRA2B, PCDH18, DUX4L7, MAP9, NPY2R, PABPC4L, RABL2A,
RNU6-34P, RNU6-33P, P2RX5, P2RX5-TAX1BP3, EMC6, TAX1BP3, DPH1, OVCA2, MIR212, MIR132, PAX8-AS1, HIC1, KLRC1, ANXA2P1, MND1, SHPK, ATP2A3, PIMREG, TBC1D9, AIPL1, LINC01203, PITPNM3, SNHG1, CHRM1, SNORD30,
SNORD31, SLC3A2, SNORD22, SNORD25, SNORD27, SNORD26, SNORD29, SNORD28, ZBED4, SLC7A3, CERS3, P2RX1, CYB5D2, ATXN3L, EDA, ENO3, INCA1, CAMTA2, SPAG7, TRPV1, ABCE1, ANAPC10, CXorf58, KIF1C, ACADVL,
MIR324, ELP5, PHF23, DVL2, CTDNEP1, GABARAP, CLDN7, HSP90AA6P, MOV10L1, MLC1, MFAP3L, KLRD1, ZBTB7A, SFRP2, EGFL6, PIAS4, RNF175, TLR2, YBX3, LOC100506085, RXFP1, INTS6L, CLCN3, HPF1, FHDC1,
TLL1, PALLD, GLRB, PLRG1, RABEP1, ALOX12P2, TDO2, ASIC5, GUCY1B1, TEKT1, OTUD4, TRIM2, SPINK2, SMAD1, TMEM131L, DERL1, SACK1A, MIR4663, TBC1D31, C8orf76, GNA15, S1PR4, GNA11, TLE6, THOP1,
SGTA, ZNF556, ZNF554, ZNF555, SLC39A3, DIRAS1, ZNF57, ZNF77, TLE5, TLE2, EDNRA, YIPF6, STARD8, C10orf120, DNAH2, SPOCK3, ATP11C, MSL3, TMEM184C, TMEM52B, SNRNP200, CNBD1, KLRC4, C10orf88, SLC22A8,
CUZD1, FAM24B, LOC399815, FAM24B-CUZD1, OR52N1, GABRA3, SLC22A24, PASD1, ACOT9, KLHL15, IL1RAPL1, PSMB6, PLD2, GLTPD2, PAK3, CYRIB, NFIC, VCX, DHX33, FAHD2CP, UBE2G1, DMBT1L1, NCLN, APOO, ZZEF1,
ZNG1B, ANKFY1, LOC284009, TMSB4X, FAM9C, TLR7, MED11, GS1-600G8.3, ARRB2, GATB, DIS3L2, PRSS48, CTNS, PELP1, UCP1, GEMIN8, ELMOD2, NCBP3, SCOC-AS1, SCOC, CLGN, C17orf107, CHRNE, CELF5, WNK3,
GP1BA, PFN1, RNF167, SLC25A11, FHIP1A, ARFIP1, IL15, CAMKK1, PHF8, WDR74, DLG4, ASGR1, TIGD4, TMEM154, MIR3140, PDCD1, RTP5, SH3RF1, DCLK2, CBR4, ANXA10, KIF1A, TP53, TLR8-AS1, TLR8,
DCDC1, DDX60L, TCEANC, PLPBP, ERLIN2, LOC90834, BRD1, VMO1, THAP4, ZMYND15, SLC16A11, CLEC10A, IL17REL, BOK, NCAPH, ROBO1, ITPRIPL1, MIR4799, FAM24A, SEMA4C, ANKRD39, ANKRD23, CNNM3, CNNM4, MIR3127,
MCF2, CXCL16, MIR22HG, TLCD2, MIR22, IKZF5, PSTK, CREB3L1, MIR3160-1, MIR3160-2, CHRM4, DGKZ, MIR4688, MDK, TM4SF5, HARBI1, KLHL38, FAM218A, TRIM61, TMEM192, TRIM60, MINK1, SMIM31, FAM178B, NOAZFP,
RNF150, TEAD1, GK3, MSMO1, MIR578, ZHX1, ANXA13, ZHX1-C8orf76, RNF139, TYW2, DACH2, SMTNL2, MIR3183, ATG13, SLC7A11, LINC00499, TIMM22, PNPLA4, SCARF1, PRPF8, RILP, SAT1, LUZP2, FAM91A1, SMG6,
MYO1C, PRPS2, RAB33B, SETD7, MGST2, PAX8, ZNF408, MSC, TRPA1, PIM3, CRELD2, NOCT, AR, SNORD73A, IGBP1, SMG8, SH3D19, PPM1E, ARHGAP1, MAP2K2, QSER1, ASGR2, SIRT6, CREB3L3, MIR4453HG,
MIR4453, DDX60, OFD1, TRAPPC2, RAB9A, BACC1, BCL6B, MIR497, RNASEK, MIR195, SLC16A13, ALOX12, LOC100506713, RNASEK-C17orf49, MIR497HG, FER1L5, LMAN2L, ARID5A, KANSL3, NEURL3, MGARP, NDUFC1, CLTRN, CA5B, INE2,
AP1S2, ZRSR2, SERPINF1, OPHN1, PRMT9, SERPINF2, WDR81, IL1RN, BUB3, HMX2, LOC728323, HMX3, KCNA4, ACADSB, BHLHA9, AMBRA1, NTAQ1, ATAD2, MIR4435-2HG, LOC392232, APELA, OR51A2, FER1L6-AS1, PLEKHG7, ZNF514,
ZNF2, PROM2, MYBBP1A, GGT6, LMO2, C11orf91, CD59, AFF3, LINC00616, DOC2B, TKTL2, TATDN1, NPY5R, NPY1R, TMA16, SLC43A2, NAA15, USP38, CRK, GUCY1A1, TSPAN7, FBXO3, SPNS3, GPM6B, LOC100132891,
ALG12, MIR301A, PRR11, MIR454, SKA2, SLC22A25, RPS3A, ANKRD24, DEPDC7, HHIP-AS1, HHIP, SMYD4, SPNS2, KCTD11, TMEM95, TMEM65, ATG4B, DTYMK, FBXO32, ACE2, ARHGAP10, ELF2, TRIM43, GUSBP5, GSDMC,
HEATR6, SLC22A10, YWHAE, CTSO, MTSS1, NDUFB9, TRARG1, EIF1AX, RPS6KA3, SCARNA9L, ANP32CP, SMARCA5, FAHD2A, KCNIP3, ZC2HC1A, IL7, PKIA, FER1L6, NAT10, KIAA1549L, KLHL2, FBXW7, CEP112, ABR, OR52N5,
LOC653486, TRIM43B, ALOX15, KCNMA1, RAG1, RAG2, TRAF6, IFTAP, SLC22A9, PABIR3, MOSPD1, SMIM10, TM2D2, HTRA4, LOC100507205, EBI3, UBE2W, LY96, TERF1, TMEM70, ELOC, SBSPON, SLC7A11-AS1, STAU2-AS1, RPL7,
RDH10, PDGFC, NAF1, FREM3, ROBO2, PEX2, ZFHX4-AS1, ZFHX4, PI15, CRISPLD1, LAS1L, FRMD8P1, ZC3H12B, LINC01194, MIR1468, HEY1, CPE, FAHD2B, CA5BP1, AMY2A, CSTF3-DT, ZFHX3, CAPRIN1, CAT, ABTB2,
LOC729609, MIR23C, MAP7D2, BCLAF3, PITPNA-AS1, REV1, ACTRT1, PITPNA, INPP5K, EEA1, ARHGAP6, EGFLAM-AS4, EGFLAM, LINC00898, LOC100506388, DBIL5P, MRM3, GEMIN4, TLCD3A, JPH1, GDAP1, MIR3973, MIR5681A, MIR5681B, FLJ39080,
MIR2052, COMMD9, PRR5L, LDLRAD3, PSMA1, FHL1, MMGT1, SLC9A6, RPA1, RIMS1, PLEKHA2, FAM135A, ASB12, AMER1, SNX16, CHMP4C, SLC10A5, ZFAND1, IMPA1, LOC100130301, STAU2, KLRK1, KLRC4-KLRK1, LOC100506172, GBE1,
HCCAT5, RRAGB, ING5, STMN2, PLAAT5, HIPK3, LIAT1, INPP4B, ELF5, SH3KBP1, PDHA1, ZXDB, UPRT, NXN, TMIGD2, SHD, FSD1, YJU2, LGALS12, PLAAT4, SDHAF4, PLAAT2, CDPF1, OGFRL1, NEU4,
HNF4G, ZXDA, ITIH6, FJX1, TRIM44, TMEM254, TMEM254-AS1, MAP7D3, ADGRG4, ADAM9, LINC00964, ZNF572, SQLE, RPH3AL, ANXA11, LRRCC1, PDE3B, JMJD4, ZNF847P, LOC100130093, WNT9A, MIR5008, SNAP47, GJC2, PRSS38,
IBA57, GUK1, C1orf35, MIR3620, MRPL55, WNT3A, ARF1, MTMR8, ZNF678, FABP5, MPND, UBQLN2, MIR4762, STAP2, VCF2, PMP2, PAGE5, MTRNR2L10, USP51, FOXR2, MAGEH1, MIR4536-1, PAGE3, STYK1, RIBC2,
SMC1B, GYPE, RFLNB, DPP9-AS1, DPP9, PLAAT3, ZC4H2, FBLN1, MRPS28, MIR21, LOC284933, FABP12, FABP4, FABP9, SH3GL1, MIR3201, ADGRG2, PPEF1, PHKA2-AS1, PHKA2, MAP3K15, MIR604, GYPB, MARCHF1, C2orf92,
WNT7B, MAML3, ZAP70, GOLGA8IP, TRMT112, CCDC88B, PRDX5, GTSE1-DT, PKDREJ, TTC38, MIR1343, APIP, CELSR1, EXOC1, CEP135, MICAL2, MIR1237, RPS6KA4, MIR30C2, TRMU, GTSE1, ADAM32, LOC730668, PRR34-AS1, PRR34,
MIR30A, NPS, PLAC9, TSR2, FGD1, ZFTA, SNORA11, MAGED2, DMBT1, MIR5708, LINC00472, MBL1P, MIR378C, SFTPD, LOC100288974, MKI67, MIR3619, ARHGEF9, ATXN10, PAG1, PAGE2B, VGLL1, KLF8, MIR938, MGMT,
THNSL2, TPD52, KCNU1, MIR4746, UBXN6, SMAP1, CHAF1A, UQCRBP1, ACTR1B, COX5B, TRO, PFKFB1, MIR223, FAAH2, TMEM131, GRAMD4, PAMR1, SPINDOC, EIF5AL1, FOXI2, KCNK4, CATSPERZ, ESRRA, GPR137, RTN3,
PDHX, TRPT1, CRACD, LINC00899, FERMT3, HDGFL2, GNL3L, MIRLET7B, MIR4763, BRS3, HTATSF1, PLIN4, MIRLET7A3, SPIN4, SLC1A2, ALAS2, ARHGEF6, CD40LG, MIR934, LINC00892, GPR101, EBF3, MIR4297, ADAMTS2, TRIB1,
GLRX3, ZBTB10, TACC1, SMYD1, FABP1, MIR4780, KRCC1, FRMPD4, TRIM37, CERK, NOX5, BNIP3, CTAGE7P, C10orf143, PPP2R2D, APEX2, VSIG4, PPARA, B3GAT2, CD44, KLRC3, IDO1, CNGA3, INPP4A, CLRN3,
PDCL2, NMU, PPP1R14B, BAD, PLCB3, ATL3, FLRT1, FKBP2, NUDT22, VEGFB, DNAJC4, SLC22A12, SLC22A11, STIP1, CT45A6, MIRLET7BHG, CHMP3, LOC643339, MILR1, MIR5047, MIR3064, POLG2, ZNF704, NSMCE2, PAGE2,
TACO1, OSMR, RASGRP2, TUBD1, LINC01164, DDX5, TBC1D22A, PTPRE, SPIN3, PECAM1, LOC100130964, D2HGDH, LRG1, ADAM2, IDO2, ADAM18, MARK2, RCOR2, LINC00977, SLC25A51P1, PLIN5, RNF103, GYPA, DPYSL4, MAP3K3,
CT45A2, MSN, VWA3B, CD8A, CD8B, CEP95, LINC03042, SPIN2B, SEMA6B, CLOCK, TMEM165, NKX6-2, NRXN2, ACE, KCNH6, CYB561, LSM1, BAG4, ANO5, WASHC5, SAGE1, PWWP2B, LINC02870, DOCK1, WWP1,
RMDN1, STK32C, LINC01278, MPPED2, SNORD61, RBMX, JAKMIP3, GAB1, SF1, PYGM, EXOSC3, FRMPD1, IRX1, SMURF2, TEX2, SPIN2A, DCAF10, PRDM14, MACROD1, SLC25A51, NAA40, STAR, ASH2L, EIF4EBP1, GOT1L1,
FSTL5, PLPP5, DDHD2, LRRC27, ESPNP, DCAF7, CT45A1, TRMT10B, RAB11FIP1, ZNF511, TUBGCP2, TCERG1L, ADAM8, VENTX, MIR202, KNDC1, UTF1, ADGRA1, GOLGA8EP, INPP5A, SLC5A12, BOK-AS1, ADRB3, CFAP46, ANAPC1P1,
LETM2, CT45A5, PLCXD3, LINC01019, GAL3ST2, KCNB2, FGF2, CALY, FUOM, PRAP1, NSD3, HAND2, HAND2-AS1, HPGD, XKR9, HMGB2, SAP30, SCRG1, LINC01168, TIPE1, MYDGF, LOC286190, TRAM1, LACTB2, NCOA2,
ADAM29, MEN1, MAP4K2, CT45A3, COX8A, CEP44, FRG2B, FBXO8, LINC00861, MIR4276, IL21, CETN4P, BBS12, IL2, BLTP1, ADAD1, SMIM43, ANXA5, PP12613, CCNA2, EXOSC9, BBS7, NUDT6, MIR3944, ECHS1,
TRPC3, PAOX, GALNT7, FAM226A, FAM226B, COPS5, SNHG6, SNORD87, MCMDC2, TCF24, PPP1R42, GLRA3, PTTG3P, PREX2, VPS53, LINC00967, CRH, HERC2P7, GOLGA8T, CDC42BPG, LINC00290, ZNF703, RRS1, RRS1-DT, ADHFE1,
SPATA4, SPCS3, LOC286189, ANKRD50, TRIM55, MROH2B, TTC33, RPL37, LOC100506548, SNORD72, CARD6, PRKAA1, ZIC3, NBDY, C8orf44, VCPIP1, HSPA4L, PLK4, VXN, SGK3, C8orf44-SGK3, MYBL1, WDR17, ASB5, MGC45800,
SVIL, NRCAM, OTUB1, LOC728024, SLC25A31, ADGRB3

Low copy number (352):
IFNA22P, ALG10, TREX2, LOC647859, RUBCN, SLC15A5, LMO3, TGIF2LX, GTF2H2, NOMO3, SCHIP1, PIK3C2G, ZFP92, RERGL, SKP1P2, DERA, CAPZA3, PLCZ1, MIR3974, CPXCR1, CCDC140, UGT2B4, YTHDC1, TMPRSS11GP, STRAP,
UGT2A3, UGT2B11, KIR3DL2, FTLP10, TMPRSS11B, TMPRSS11BNL, TMPRSS11A, LINC00941, CAPRIN2, IPO8, UBL4A, GID4, MIR548F3, XG, MGST1, NAIP, SERPINA7, GUSBP9, RIN2, ST8SIA1, CSN1S1, CSN2, HTN3, HTN1, SULT1B1,
STATH, CSN1S2BP, JCHAIN, ENAM, UTP3, AMACR, C1QTNF3, RXFP3, DNAJC21, BRIX1, RAD1, SULT1E1, SMCO3, H2AJ, H4C16, WBP11, ERP27, EPS8, ERGIC2, KDM5A, FAM171B, INTS13, FGFR1OP2, BHLHE41, SSPN,
ETFRF1, RASSF8-AS1, MIR4302, LINC02909, TAS2R30, IRAG2, TAS2R42, GPRIN3, C12orf71, MED21, TM7SF3, TIGD2, H3-5, ZNF613, ZNF350, ZNF614, ZNF432, ZNF615, TARS1, FLJ13224, SINHCAF, DDX11, ART4, C12orf60, FIP1L1,
DYSF, KLHL4, CSN1S2AP, RNU6-35P, TMPRSS11D, SPP1, UGT2B7, TTC23L, ITPR2, ARHGDIB, GUCY2C, ARHGAP26, OVCH1, CCDC77, SLC6A13, IQCJ-SCHIP1, LOC340113, PRB3, PRB4, ETFBKMT, DENND5B-AS1, SLC43A1, TIMM10, MANSC4, REP15,
MRPS35, PTHLH, HSP90AB3P, DMP1, NUDT9, SUB1, ZFR, RERG, HSD17B11, BMAL2, PABPC5, RESF1, AMN1, DENND5B, MGP, GGACT, IBSP, MANSC1, LOH12CR2, PARP11, PKD2, LOC100506314, PLBD1, MIR614, KLHL8,
SYT14P1, PDE6H, ATF7IP, LINC01252, PTPRO, GPRC5D, YARS2, MIR920, DDX47, RPL13AP20, STK38L, NPR3, DNM1L, BTBD18, SELENOH, MED19, TMX2, MIR130A, SERPING1, SMTNL1, YPEL4, CLP1, ZDHHC5, CTNND1, RTN4RL2,
KLHL42, DNAI7, PLXNA4, DSPP, SPARCL1, PLEKHA5, LOC100506393, LINC00477, HSD17B13, RUFY3, MEPE, LRP6, CYP2G1P, CCDC91, LOC550113, C1QTNF3-AMACR, VPS26C, LINC01559, DYRK1A, EMP1, SYT10, RASSF8, TBL1X, UBE2L6, TMX2-CTNND1,
OR6Q1, OR9I1, DECR1, OR10W1, OR1S1, OR1S2, OR9Q2, OR10Q1, OR5B17, OR5B12, OR5B3, OR5B2, OR5B21, LPXN, KCNJ6, MIR5705, PRMT8, DTWD2, MIR613, CDKN1B, CREBL2, GPR19, ITGAV, TMTC1, FGD4,
FAM185A, RPA4, UGT2A2, DUSP16, KRAS, TMPRSS11F, PKP2, FAM234B, AEBP2, CDH6, GSG1, APOLD1, PRB1, UGT2A1, ACTBL2, LMTK2, DDX11-AS1, PPFIBP1, PLOD1, OR9Q1, LINC00942, TSPAN11, SLIT3, LOC574538, GPBP1,
KIT, BRD9, SLC45A2, AFF1, HTR7P1, CRACR2A, ADCK1, TSPAN9, GRIK1-AS2, MTARC2, BCL2L14, PURPL, CDH9, BCL2L11, B4GALNT3, LMNTD1, NALCN-AS1, TEAD4, HEBP1, CHRFAM7A, RAP1GAP2, MIR4457, CLPTM1L, CDH10, GRIK1,
SLC6A3, PCDH11X, SCFD2, CHRNA7, OPCML, CCND2, ALOX5AP, SDHAP3, CYP2A7, BORCS5, SMCO2, GRIN2B, EYA2, SLC6A12, MRPL36, ADAMTS12, IRX2-DT, FHOD3, LOC728613, MIR4277, NDUFS6, BCAT1, LPCAT1, HS3ST4, GLT1D1,
IRX2, SPACA5, SPACA5B, IRX4, TERT, CAAP1, ETV6, SLC6A19, CUX1, CD4, GPRC5A, MIR4635, TEK, SLC12A7, LOC100506688, NKD2, TMEM132B, USP5, CDCA3, BICD1, LRRN3, SNORD123, SNHG18, TAS2R1, UGT2B15,
FAM86B2, ZNF622, CCT5, MARCHF6, CMBL, BASP1-AS1, ANKRD33B, BASP1, ROPN1L, ERC1, PCSK5, ATPSCKMT, MTRR, FASTKD3, LOC401177, DAP, UBE2QL1, MED10, LINC01018, LINC02145, CFAP90, MIR4636, MIR4458, SRD5A1, TENT4A,
HLA-A, KDM4C
